U1 snRNA 3'-end processing
Bos taurus, Gene Ontology annotations

Any process involved in forming the mature 3' end of a U1 snRNA molecule.

Identifier: GO:0034473
Synonyms: U1 snRNA 3' end processing
Parent terms: is a snRNA 3'-end processing
Aspect: biological process
Evidence codes: IBA biological aspect of ancestor

Genes annotated directly (2):
- EXOSC8 (exosome component 8): involved in, IBA
- EXOSC9 (exosome component 9): involved in, IBA
